# obese

Organism: Mus musculus (genes given as human orthologs)
Source: Harmonizome dataset MPO Gene-Phenotype Associations
Set type: phenotype
Association: gene-phenotype associations from phenotyping studies of knockout mice
Measurement: association by various assays depending on phenotype

Genes (70):
ALMS1, ANGPTL6, ANKRD26, ASIP, B3GNT5, BBIP1, BBS1, BBS12, BBS4, BDNF, BRD2, BRS3, CEACAM1, CEP19, CPE, CRH, CRTC1, CSPG4, CTF1, CYP19A1, DDI2, ESR1, FEN1, FSHR, GHR,
GHRHR, GNAS, GPR12, HDC, HOXC10, IL6, IRS2, KDM3A, KSR2, LDLR, LEP, LEPR, MC3R, MC4R, MECP2, MKKS, MRAP2, NCOA1, NEIL1, NHLH2, NMU, NPY1R, NPY5R, PCSK1, PEX11A,
PLSCR3, POMC, PPP1R3A, PRLH, PTPN13, PYY, RAI1, RB1, SELENOM, SIM1, STAT3, STAT5B, TERF2IP, THRA, TLR5, TTC8, TUB, TYK2, WDTC1, ZEB1

Link: http://www.informatics.jax.org/searches/Phat.cgi?id=MP:0001261
